GO term: regulation of exocytic insertion of neurotransmitter receptor to postsynaptic membrane
Species: Gallus gallus
Database: Gene Ontology annotations
Description: Any process that modulates the frequency, rate or extent of exocytic fusion of neurotransmitter receptor containing vesicles into the postsynaptic membrane.
Identifier: GO:0099145
Parent terms: is a regulation of exocytosis; is a regulation of protein transport; is a regulation of biological quality; is a regulation of receptor localization to synapse; is a regulation of protein localization to cell periphery; is a regulation of protein localization to membrane
Regulates: regulates exocytic insertion of neurotransmitter receptor to postsynaptic membrane
Aspect: biological process
Evidence codes: IEA electronic annotation

Genes annotated directly (1):
- CPLX1 (complexin 1): involved in, IEA
